# HEK 293 T-rex

Organism: Homo sapiens
Source: Harmonizome dataset BioGPS Cell Line Gene Expression Profiles
Set type: cell line
Association: gene-cell line associations by differential expression of gene across cell lines
Measurement: gene expression by microarray

High expression (1236):
LY6G6C, SLC18A2, C22orf31, SAFB, KCNA1, DEFA6, AGER, CRYBA4, MC3R, CCDC181, PGK2, KDM8, FBP2, PRM1, CYP2A6, RBFOX1, AZGP1P1, CCL27, KRT3, KRT9, DPEP3, APOF, ZMYND10, COCH, VPS9D1,
KCNJ14, C10orf95, RANBP17, ADAMTS13, SCIN, PMCH, SPAG6, NMUR1, PRDM13, KCNE1, IRS4, CA2, BRINP2, SIGLEC1, PRY, FAM215A, SLC16A8, PAX7, DIAPH2-AS1, CHRNG, SLC6A3, TSHB, NKRF, HNRNPA3P1, LYRM9,
NR1I3, HOXC5, CACNA1S, ZNF576, GJD2, PGLYRP1, TBX10, CEACAM3, PKD2L1, ZNF227, TUBGCP2, PTH1R, MT3, ZNRF4, HNF1A, RPL23AP32, IREB2, CHRNA2, PUS7L, NUP188, TASOR2, PTGIR, CYP2W1, LILRB4, KLK5,
MYH6, HEY1, AP1B1, PDCD5, REXO4, IDI1, RPS14, CHRNA10, THOP1, LYVE1, ENTREP3, STUM, EXOSC10, USP27X, MCMBP, DDRGK1, RPS4X, GUCY1B2, DDX49, TTC13, DDX46, EEF2, GLRX3, CEACAM21, RRP1B,
RNF126, SCGB2A2, DHFR, MED27, CWF19L1, EXOSC2, NAA10, CDK1, SFXN1, ACADS, CCT4, PMPCA, DNAJC7, ILKAP, ZNF207, RPL27, CACNG1, IQCH, ASB6, HACD3, GART, GTF3C5, MATR3, HMGCS1, LOC157562,
MSL3, PRR14L, FFAR2, PTBP1, TXLNG, ALDH18A1, NUP155, RAB9A, DHX9, DDX3X, CAND1, SNRPB, GLMN, RFC2, BUB3, SLC4A1AP, FAM76A, MED14, ID4, GPR27, UTF1, CA6, PRDX2, SLC12A4, RFX2,
VSX1, AGAP2, KRTAP2-4, SLC17A4, PCSK6, CYTH4, KLK13, IL13, DRD5, C1orf159, PRAMEF11, PCNX2, DGCR5, ZNF248, HDAC11, KIR2DS5, HBBP1, ZP2, GUCA2B, ADAM20, HBD, GABPA, CXCL9, MTERF4, FAM184A,
GYPB, TLX1, GSTM5, BICDL1, MOCS1, SEMA6D, GUCA1B, IL12RB1, TBX6, PAF1, MASP2, IGFLR1, OR10H1, IL5RA, HRH3, LY6G6D, THAP3, NPPA, CRYBB2P1, SAG, RBM22, IGF1, GDNF, NACA2, CIRSR,
DNAJC1, HNRNPU, SCAND2P, TRPV5, SIGLEC9, DFFB, FLCN, SHLD2, AGPAT2, SF3B3, XRCC1, NHLRC2, CDC5L, USP9X, LSM14A, DYRK1B, RPP30, ADAM18, UBQLN3, NUP42, SSB, THRB, GP9, ZCCHC10, FAAP24,
TRMU, CDHR5, PLEKHJ1, EDRF1, TAF7L, IRGQ, TAF5, MOGAT2, EWSR1, ZNF146, CNIH4, LOC100127886, RPS17, CCHCR1, AAMP, BRD8, NXPH4, SMC3, RABEP1, LDHC, MNX1, RRP1, KDM6A, KLHL23, LEMD3,
LOC254896, CAMK1, PPP3CB, NOLC1, MRPL20, GRK6, SF3A3, SCO2, TGM4, CHAF1B, IP6K1, FUS, CABP2, C1orf35, RPS19, OR7A10, LRRC40, WDR11, SIRT1, TMEM11, FARSA, CHRNB2, UBAP2L, ZNF197, PRPF38B,
NUP88, MTR, MAGIX, NAT8B, CLCN5, UTP6, MTREX, SRRT, ERN2, H2AC25, HEATR1, PLA2G10, GLUL, IGSF9B, PIN4, TDG, RBBP7, UBL4A, PWP2, MYF6, PKLR, GADD45GIP1, SCML2, NUP133, AEN,
AGBL5, RRP12, IKZF5, CCAR2, MEGF6, HOXA11, CCDC170, TEX14, TAT, SLC6A11, GPR50, PDCD1, GDAP1L1, LOXL3, KHK, GRM6, CAMK1G, KANSL3, DNAJA4, MYO1A, C1orf21, PRODH, PLPPR3, TNFRSF8, NOS1AP,
ZNF711, DYNC2I1, NDST3, TSGA10, CHRND, ADAMTS7, TMPRSS11D, PCDHA5, PTPRU, MAP1LC3C, CDSN, CYP2A7P1, TMPRSS5, GPLD1, COL8A2, KIAA1614, DRC4, P2RY1, ESRRB, TAC1, RPL7A, ANKRD53, BCORL1, FANCI, UBQLN2,
PLCH1, CEBPE, PRND, GK, SUB1, FMR1, PSTPIP2, POLR1B, GFM1, PRB3, TMEM143, TMEM161A, CYP11B1, TELO2, HCG4B, HBZ, CHRNA6, FZR1, KIF20B, POLR2I, BRDT, GTPBP4, DCLRE1A, F13A1, IDE,
CKB, TARDBP, FAIM, STUB1, SREK1IP1, CCT7, SEPHS1, AURKAIP1, MRPL39, TSPYL1, POMT1, GK3, CSH2, U2AF1, ACP1, BCLAF1, IBA57, CSRP2, SKP2, BTF3P11, ZNF45, RPS10, SDHA, ESPN, THUMPD2,
SLK, ACOT11, SNRPN, FRAT2, TLL2, RNF17, INPP5J, KIFBP, HDC, C1QBP, BFSP2, VARS1, OR10C1, HPRT1, HNRNPM, ILF3, ASB13, PES1, MRPS12, BRCA1, RAD51AP1, SLC30A5, WDR3, LMNB1, RPS15,
MATN1, CCNG1, DNMT1, TEX10, CHUK, UCP3, HSPA14, FANCL, ACAT2, RINT1, DUSP11, SPTB, GRIK1, ANGPTL7, OSM, PRPF8, FLT4, MACROH2A2, RPL23, DMD, KLHL35, B3GAT1, ZNF835, GLB1L2, MAML3,
KISS1, GRTP1, DOC2B, MAPK10, ADGRF5, PNMT, TNFRSF10C, DBH, GPATCH3, INA, PARM1, SIRT3, PAX3, RUNDC3A, CCKAR, ANOS1, SULT4A1, IRF5, MYH15, CDK5R2, PPM1E, TMPRSS6, CNNM1, CEP162, KRTAP4-7,
CPB2, TFEC, MRPL28, SLC7A4, ICOS, PMAIP1, ZNF428, NOC3L, PSMA4, SYN3, SUMO4, SRSF3, PRC1, NONO, EPHB3, HOXA5, DRD3, CLEC4M, FLT3LG, PITRM1, TTC39A, TFAM, GNL2, ACAN, KCNK15,
ELP1, OAT, UNC119B, NSDHL, MSH2, HECA, DHX32, TIMCC, NDUFS6, ADAMTS20, TOMM20, MTG1, INSL6, SCML1, WDR18, OR7A17, LRP3, CHTOP, GNAZ, WAPL, RLN2, UQCRFS1, UBA2, CEMP1, MBD3,
POLG, ELAC2, NR6A1, NDUFB11, H6PD, KRI1, ERP44, TNFRSF17, NOP56, FBXO5, BCAN, NENF, DNAJC11, NSMCE4A, GUCY1A2, ZBTB24, XRCC6, HIF3A, SRPK1, HTT, THRA, MSH6, DOHH, CDC23, MAOA,
PILRA, SLIT2, PRPSAP2, ANGPT4, PAQR6, ZNF236, DMWD, PSMB2, SMC1A, METAP2, SSNA1, HMGB3P1, BTN2A2, SFPQ, POLA1, OR7C1, TRIM25, MZT2B, SULT1A2, GYPE, NKX3-2, PITX2, SIRT2, NCR1, ATP8B2,
POU2F3, ASNSD1, SLC19A1, ZNF345, UBB, CRTAM, GH1, B3GNT4, RPS8, WRAP73, RADX, MCM6, PRAMEF10, PPCDC, ECPAS, NRIP2, FGR, P2RX1, XIST, PRKACG, MMP9, RNASE3, PTGER1, ARSD, CYP2E1,
CD4, IL1RAPL2, RDH5, SUV39H2, EDN3, CACNG5, PVT1, BPIFA1, DNAI4, MYCT1, CCR8, SLC25A1, CYP2D6, ROBO4, ZNF79, ZBTB10, ATAD5, SNRPD3, IL9R, AHSG, NUCLEOLIN, PDSS1, CHAF1A, TMEM62, WDR77,
SLC67A1-AS, SMR3A, PTMA, ARID5A, NRDE2, ERCC3, PTCD1, CUL2, LRRC47, NEFL, KCNH6, COIL, IFT54, ENTR1, GLO1, ZNF426, SMU1, SEC14L3, CA1, LRRC8B, PDCD11, KIF11, ELOB, MAU2, SERBP1,
SLC34A1, PCDHGA9, TRIM31, TM2D3, MAGOH, KCNB2, PCDHA6, TIPIN, HNRNPF, TSPAN9, SCLY, ARMC6, CRLF3, EVX1, ATP5F1A, RAB40B, POLL, KLK12, ARF1, TAS2R3, ADAMTS1, CLPP, EMD, FXR2, GNRH2,
NUP107, TRD, TSC1, BMP8A, DDX21, ACAA2, SNAPC4, NLRP3, NVL, RMND5A, ZDHHC11, TCAP, GPR6, SNRPD1, PRPS1, TCOF1, SH2B1, GEMIN4, MED24, MCM10, PPA1, SCTR, CASP9, PRDM4, FASTKD5,
FOXC1, SPRR1A, ACADSB, THADA, CDC7, MYO1F, CLIC5, FBL, CUL9, SAMD14, TUBB2B, HTR5A, GRIN2C, CIITA, SPATA2L, CSNK1G2, KNOP1, DENND6B, ADCK2, PAGE4, CD244, CATSPERG, RLIG1, MAG, SDHAP1,
FBXO28, SRP19, KRTAP5-9, EIF2S3, CIB2, SIGMAR1, MCAT, ZNF440, ADAMTS8, GGPS1, PHKG1, CACNA2D2, PCNT, GJA5, TRMT44, EPHA7, PSTPIP1, AIRIM, DUS2, CDC123, RAD52, SMPX, ULK4, NOL9, FBXW10B,
ZFP30, PDK4, ADGRL3, CCNP, CD177, TIMM50, FRMPD4, HOXD10, CD180, MYOM2, FABP4, CD300A, NME5, ZNF667, CLDN6, WNT11, ICOSLG, ZNF529, IGL, TMOD1, CHIA, VASH1, RALYL, MEFV, GAPVD1,
ZBTB33, EPB41, MTF1, WDR62, COPS3, FBXO40, ANAPC2, BLM, KIR2DL4, SOX12, TAF15, SURF2, GTPBP3, HSF2, KIF22, UNC45A, CAMK2B, PABPC4, ACOXL, TMEM106C, YTHDC2, IQSEC2, CLEC10A, DARS2, ACACB,
PDCD4, EFR3B, PGAM2, DONSON, BTF3, SLC15A1, FETUB, SLC22A14, CASP7, MSH3, CLBA1, BBIP1, PNPO, YTHDF2, GMNN, RDH14, BRIX1, TRIM46, DCLK2, RPL39, MYBBP1A, ERBB4, PCDH11Y, CHRNA4, WBP11,
FLJ11292, BCCIP, URB2, ARHGAP44, CDK5RAP2, RUNX1T1, ELOVL4, HOXC13, TUBA3C, EXOSC9, ESRRG, WDR73, USP39, GPR63, ZNF710, BDKRB2, DCP2, ANKHD1, GATA6, CPEB3, SPRR3, INTS7, DEF6, PRPS2, HIRIP3,
MTPAP, MINPP1, DHRS7B, EIF3A, RAD21L1, ALDH7A1, MRPL12, TBCE, SUPT5H, TSNAX, CSN2, GSK3A, MCRS1, LTBP4, HSPA6, ECHS1, ZNF839, STRAP, POM121L9P, TNNT3, ZNF302, INPP5A, SRBD1, MSX2, ABT1,
BCS1L, CDH16, ZNF85, GPATCH1, SYT13, CISD1, ANKRD6, HNRNPR, TSR1, AGL, PFKL, ELAVL2, CDO1, PHF8, MID2, IBSP, ULK2, SLC25A21, MPI, COG2, FCGR2C, OCRL, UBE2G2, DRD2, ST7L,
POLE, ATG2A, R3HCC1L, H2AP, ANKS1B, TSPAN12, NDNF, LCT, CDON, DMBT1, ALDH1A2, VASH2, RNASE1, POU5F1P4, CNTNAP3B, NELL2, APC2, TPSD1, SMCP, LEFTY2, ATXN10, FAM186A, KIR3DL1, DES, MIR9-1HG,
AQP7, RNF138, TWNK, ZNF480, ATRNL1, CD79B, GZMA, PCDHGB5, SNHG20, MRPS18A, BCL2L14, APOA1, TNFRSF11A, VPS53, TRMT2A, HNRNPA3, ZNF44, HTR1A, OR2B6, PGAM1, IGHA1, STK26, DRG1, ORC3, ANAPC1,
FOXP3, PTPRJ, KRT13, CCDC7, AP3D1, CSN1S1, TARS2, CBL, ZRSR2, AP4E1, TUT1, MRPS11, ZDHHC6, ADRA2A, ST8SIA5, MAGT1, ZNF350, SAFB2, EDA, MYBPC2, CC2D2B, F9, APOBEC2, SMNDC1, AURKB,
ACTN2, TSR2, TNFRSF25, HNRNPC, TIMM13, PSMC4, FIRRM, TTF2, PFDN6, PHF7, MTIF2, DNA2, LARS1, TRMT1L, SULT2A1, PHF10, ECD, PLD2, SLC52A1, OCLM, GPR68, PPP2R5D, QPCTL, ATP5MF, EIF3K,
INCENP, LLGL1, RANBP1, BMS1, PIN1, PSKH1, RBM15, ZXDC, CR1, ETFA, PRLH, SUGP1, ZNF816, AIFM1, HAUS5, IL12B, GABRP, MTARC2, HAB1, SLC2A4, CSH1, MAGEF1, EXO1, RPL36A, NUP205,
GMCL1, TSPAN32, C6orf120, RIC8B, SPAG8, SLC5A2, LMAN2, RPL35, ENGASE, AMPD3, CRHBP, PIK3C2G, STYK1, RPL31, PDGFRL, LHX2, EPB41L3, ENTPD7, APOC1, PCDHGB6, NUP62CL, CD38, HBB, PRELP, SIX2,
ZNF177, ZDHHC8BP, NRXN3, HOXD9, SPRR2B, DAGLA, CETN3, DNAH2, ACLY, FSD1, INPP5E, NDC80, PENK, PKP1, KRT6B, ANK3, TUBBP5, HIRA, GFOD1, LOC202181, DARS1, APAF1, RAC3, ZNF43, MRPS18C,
FUBP3, PARP1, KIR3DL3, HNRNPH3, TSC2, LOC100130741, IPPK, EIF1AX, PPIL6, MYT1, THOC2, CCDC59, ALDH1L1, ACTMAP, MZT2A, COX15, SLC5A5, ILF2, RBM12, YARS2, PEX5, MAB21L4, DNAJC12, TIMM23, TBXA2R,
ASAP1-IT1, GATC, CCT5, FBXW4, MYH10, PACC1, ZNF37BP, RCC1, DNAJC2, ZNF688, TMEM177, ME2, DOK1, NOVA2, RAD54L, NFKBIB, QTRT1, ELN, PDZD8, ANKRD2, ARL6IP4, MRPL4, KAT2A, YEATS4, ZNF593,
GCC2, SAR1A, STAMBP, XPO7, ZFR, TGIF2, HDAC2, MYOZ3, CPS1-IT1, RPS24, DLGAP1, ZNF780B, THAP4, CTRB2, SNRNP200, BCOR, FAM8A1, RFWD3, DLG3, FCN2, SGK2, KRT24, AUNIP, LBR, RNPS1,
NDUFB6, ATF3, CORT, DTL, NUP214, P2RX3, FAXDC2, CEBPZ, HLF, BRD2, VGLL1, DROSHA, TLE3, APPL1, ATP5F1C, OR10J1, CPVL, PKNOX1, CSTF3, AMD1, AVPR1A, PART1, TIAM1, AGBL3, HIC2,
BTN2A1, LGALS9, PRDX4, ATAD3A, LRRC41, TSC22D3, LAS1L, RAB11A, PSMD8, MMS19, CFAP410, INSM1, ZNF783, UTP18, DLX2, JMJD4, CD86, PCDH7, ZNF385D, ZPR1P1, POU4F1, ISL1, PRSS2, RPRM, FGF9,
SH3GL3, XPNPEP3, PCK1, CCND2, BATF3, KLK7, SLC11A1, DDX1, COL4A3, TUBA3D, PAFAH2, KPNA5, HOXB9, GRIA3, ESR1, ALPL, RBMX, ALPK1, PIK3C2B, DDX50, HNRNPA0, FDPS, CHD4, RGS12, WRAP53,
DHX30, ARHGEF16, CA7, C2orf72, ASPA, FAM53C, CSTF2T, CUX2, SLC2A11, TPMT, ARK2N

Low expression (382):
DHX35 CMTM6 TBL1XR1 STX4 TSC22D2 PTPRO PAK2 SRCAP COMMD9 RTF2 CNOT9 ING2 TM9SF4 FKBP2 S100A6 UBE2Q1 MPV17 APPL2 FTL HECTD3 TMED10 RNF111 UBE2L6 KIFC3 USP4
RPN2 UBE2Z ITFG1 ZNF106 ARMC1 ACADVL ELMO2 RAP1GDS1 DCUN1D1 DVL3 TRADD ARF3 TPT1 NLK NIT1 MRGBP FTH1P5 CEBPB NAPA DECR1 ANKRD17 NCK1 AP5M1 SMURF1 RCOR1
PYGB C3orf18 SIPA1L3 FTH1 TRPM4 SMYD3 SERINC3 PALS1 NFE2L1 ANXA2P3 ZNF706 GPBP1L1 BMPR1B POLD4 ATP6V1C1 CDK2AP2 DNAJC13 OXSR1 HBP1 LRRFIP2 SNX1 CTSA PRORP UBP1 SS18L1
CTNNBL1 GOLIM4 ARHGAP12 OGDH VKORC1 EFR3A ZFP36L1 SPG7 AHCYL1 WIPF2 SH3BGRL3 SLC35C1 QDPR NUMB UBE2H KCMF1 LEPROT EIF4A2 PSME2 APBB3 NKAIN1 CYP26A1 RBCK1 TBC1D5 FADD
TAPBP GPATCH2L WASHC5 NHLH1 NME6 IFITM3 EEF1AKMT3 ACAD8 CTNND1 SGK1 B4GALT5 TANK JADE2 OARD1 COXFA4 SLC2A4RG CFDP1 MSL1 NQO1 NAB2 RNF121 GIMAP5 TINF2 MCCC1 VTI1B
CLCNKB RIT1 B3GNT2 SAMD4A POU3F3 NEU1 TMEM35A SRD5A1 MYL7 HMG20B MTNR1B RALGAPB HTR3B SLC22A11 HTR2A NKG7 GOLGA3 RAB5IF LASP1 NTAQ1 PLA2G3 JAK1 OGFOD3 NECAP2 EPB41L4A
ATP2B4 ATP5F1E APMAP NFKB1 SV2B ZAP70 TNS3 PLPPR2 LDLR SLC3A2 DPP3 PICALM LAMTOR3 TLR8 COPG2IT1 PHOX2B EIF2AK1 AHCTF1 LOC399491 ZDHHC4 KIF26B SULT2B1 SECISBP2L HERPUD1 TULP4
ATP2C1 PLIN3 SPTAN1 GDAP2 SPINK5 AREL1 IFITM2 CCDC90B TUG1 TLR4 WASF2 PPP1R2C GABPB1-IT1 ASXL1 TMX2 NIT2 CLCN1 CASD1 RNF115 SOCS7 MBOAT7 HCRTR2 NT5M IFNA10 TMEM208
H4C4 SERP1 SLC28A3 ZNF148 RABIF BBOF1 PIP5K1C PPDPF FOXB1 SLC7A5 ARMC9 TGOLN2 COMMD10 ANAPC13 RHOA NFE2 SRC PDGFA SLC35A5 ARHGEF38 FRYL ERGIC3 PTPN7 NDUFB4 OTUD4
PEX10 SLC35B1 SPIN2A TGS1 CARS1 IRF2 MTSS2 CYP17A1 BCL3 TTC17 HSPA5 MAMLD1 RUNX2 BCL2L2 P4HB TRPV1 STX2 GSK3B KPNA4 LYSET FAM86B1 LRCH1 RERE SETD4 CYTH2
BFAR HS3ST2 TTC31 GPX2 SEZ6L ARF4 CDC42BPB NPC2 CUL4A PTPRCAP TMEM258 MLNR AMFR FAM111A MMP7 EMC7 MBD4 SLC38A2 BCL7B RPL28 COPG1 OSER1 TLN1 PDS5B FNDC3B
ALOX12B TMLHE ALOX12P2 FAM193A TCEA1 LSG1 TCIRG1 ATP6V1D H3C11 GAS2L1 GTF2E2 LY6E CD63 STAT6 A2M H3C12 SSBP3 CDC50A CCL16 CCZ1B BORA MFSD1 BLCAP ORAI3 NFKBIA
KDELR2 LOC100131532 DPF1 FLT3 PLPBP DRAP1 FABP1 CHMP2A TREM1 SERPINA6 GNAO1 COL9A1 CCR10 ARHGAP28 ZDHHC7 KLC1 P2RX2 TAF12 SLC25A32 LYZL6 RRAGB CNOT4 HPCAL1 EDEM2 CALCRL
ARFGEF2 PVALB SLC25A42 SHC1 WSB2 ITPRID2 RARG MLN CREBBP ALG12 RPL30 ARL4A STX16 ASXL2 CAMK1D DNAJC15 HPS5 DOC2A FOXI1 C8orf33 ULBP1 PYCR1 NUCB1 TFB2M BMP8B
BCL6 CPB1 BPI SH2B3 ATP6V0E1 PIK3CA RENBP RFPL2 SOHLH2 PSEN1 CD47 PSMD5 ULK1 SCGB1D2 CST5 PRKRA SPON2 DHPS PYCARD DIO3 TPP1 EMC1 PKM RABEP2 DEXI
RPS20 ACVRL1 TM4SF5 PCIF1 KLRK1 BCL2L1 RUNX1-IT1
